leukoencephalopathy with vanishing white matter 4
Rattus norvegicus, Alliance of Genome Resources disease annotations

A leukoencephalopathy with vanishing white matter that has material basis in compound heterozygous mutation in the EIF2B4 gene on chromosome 2p23.

Identifier: DOID:0070371
Synonyms: EIF2B4-RELATED CONDITION; leukoencephalopathy with vanishing white matter 4, with or without ovarian failure; VWM4
Parent terms: is a leukoencephalopathy with vanishing white matter
Evidence codes: IEA electronic annotation

Associated genes (1):
- Eif2b4 (eukaryotic translation initiation factor 2B subunit delta): implicated via orthology, IEA based on EIF2B4 (Hsa)
